Cell type: Fbl_25, allen brain
Species: Homo sapiens
Database: Human Reference Atlas ASCT+B tables
Located in: brain
Organ: allen brain
References: Siletti, Kimberly et al. 2022. "Transcriptomic diversity of cell types across the adult human brain." bioRxiv. https://doi.org/10.1101/2022.10.12.511898; https://doi.org/10.1101/2022.10.12.511898

Gene markers (2):
LTBP2, TBX18
